ARID5A (AT-rich interaction domain 5A)
Homo sapiens, ChEA3 tissue library, all tissues

Content: genes co-expressed with the factor in samples of this tissue

Co-expressed genes (300):
NFKB2, RELB, TNFAIP3, SBNO2, GPR132, JUNB, CYTH1, DUSP2, TRAF1, BCL3, PIK3IP1, PIM3, HAPLN3, PGGHG, EHD1, TNIP1, ARHGAP45, TMC8, RASSF5, SOCS1, IL10RA, CD6, ZC3H12A, PIK3R5, ARHGAP4,
GRAMD1A, TNFRSF14, TNFRSF1B, CORO7, STAT5A, RASA3, CSRNP1, ARHGEF1, RUNX3, PBXIP1, SOCS3, ADORA2A, NINJ1, MYO1G, CD4, DHX58, ICAM1, TAP1, SLAMF7, RASAL3, IRF5, RIN3, TCIRG1, TICAM1, PARP10,
OGFR, NFKBIE, HLA-A, TMC6, NFKBIA, MYO9B, EML3, CCR7, HCLS1, IRF1, UBALD2, SLAMF1, CD40, FMNL1, LAPTM5, JAK3, EEIG1, TNF, PTGER4, CRTC2, NLRC5, ELL, PER1, MSC, LRCH4,
RNF19B, LIMD2, MMP19, NFKB1, CD5, LILRB2, HELZ2, LCP2, MAPKAPK2, TRABD, IRF7, GBP2, DENND1C, GPSM3, IL27, UNC93B1, GADD45B, RHOG, FBRS, MAN2B1, PFKFB3, XAB2, IL1RN, LGALS9, KDM6B,
ISG20, SLC15A3, SUN2, KLF13, AMPD3, TGFB1, PPP1R15A, TYMP, GRK2, BATF, REXO1, HLA-E, CD28, SMAP2, DPP7, PIK3CD, CH507-9B2.1, PML, GMIP, HLA-B, CYTH4, SIGLEC1, MGAT1, PTPN1, PPAN-P2RY11,
LILRB4, PILRA, RAPGEF1, TNFSF9, TNFAIP8, TMEM259, GIMAP5, CD274, ZFP36, VAV1, BTG1, PLK3, DUSP5, SEMA4A, AP5Z1, FURIN, MLLT6, TOM1, SLC8B1, TYK2, OSCAR, CARMIL2, P2RY8, CSK, STX11,
TNFAIP2, WAS, NIPAL4, PLEKHO1, ZAP70, MX2, APOL3, AKNA, TNFRSF25, OASL, LSP1, DEF6, PIM2, ANAPC2, CORO1A, PDCD1, PPP1R18, WIPF1, CYBA, NOP53, SPHK1, FERMT3, PTK2B, CCL3L3, CCR5,
PTPN6, IL21R, ADAM8, SASH3, SQOR, ACOD1, ARHGAP30, GPR84, PLAUR, IL10, LILRB1, LITAF, TRIM25, RNF166, FFAR3, TBC1D10C, SHFL, GAK, CD48, AP5B1, PLEKHM2, RASGRP2, TAGAP, HCK, THEMIS2,
CD7, TRADD, BTG2, CTSZ, SMAD7, STXBP2, SIPA1, EGR2, CCRL2, IL4R, FCGRT, MYD88, PNRC1, GRN, ARRDC2, NFATC1, CCDC88B, ATG2A, SLC43A2, IFI35, SLC2A6, KDM2A, ABHD17A, SELPLG, CIC,
PARP12, CD53, STAT6, DGKA, RAC2, KLF2, IKZF1, LENG8, NEURL3, SF1, SAP25, PSD4, ARRB2, NOD2, ARAP1, ELF4, ARSA, MOB3A, KCNN4, GIMAP1-GIMAP5, TXNDC11, CEBPB, TFEB, NDST2, ADPRH,
CD247, RAB43, MOB3C, USF2, IFIH1, CD68, PPP1R16B, CLASRP, MAP2K3, DOCK2, SPI1, IRF9, RAB35, NOD1, FOSL2, PRKCD, METRNL, UBA7, ZNFX1, LILRB3, EMILIN2, N4BP1, PLEKHO2, IL15RA, STK40,
RIPK1, ARHGEF2, LCP1, CCDC88C, SLC9A8, RHBDF2, TSPAN33, OAS2, CMPK2, TCF7, CCL3, SETD1B, CYTIP, RELT, KCNAB2, TAMALIN, FOLR2, CYLD, MAN2C1, ACAP1, CHMP4B, NBEAL2, RFTN1, DOT1L, TYROBP
